# Ring-between-ring ubiquitin ligases (E3-RBR)

Organism: Drosophila melanogaster
Source: FlyBase gene groups

Members (6):
CG33144 ari-1 LUBEL CG12362 ari-2 park

Identifier: FBgg0000040
Parent terms: subgroup of E3 ubiquitin ligases (E3)
